Disease: Lymphocytic infiltration
Species: Homo sapiens
Database: DisGeNET, all sources
UMLS: C1262091
Class: Disease or Syndrome

Score below 0.1, mostly text-mined (84):
- CD274 (CD274 molecule)
- IL6 (interleukin 6)
- BRAF (B-Raf proto-oncogene, serine/threonine kinase)
- CTLA4 (cytotoxic T-lymphocyte associated protein 4)
- CXCL10 (C-X-C motif chemokine ligand 10)
- CCL5 (C-C motif chemokine ligand 5)
- TSHR (thyroid stimulating hormone receptor)
- ATN1 (atrophin 1)
- ERBB2 (erb-b2 receptor tyrosine kinase 2)
- IFNG (interferon gamma)
- IL5 (interleukin 5)
- CXCL8 (C-X-C motif chemokine ligand 8)
- IL17A (interleukin 17A)
- TG (thyroglobulin)
- TP53 (tumor protein p53)
- CXCR4 (C-X-C motif chemokine receptor 4)
- APAF1 (apoptotic peptidase activating factor 1)
- CCND1 (cyclin D1)
- CXCR5 (C-X-C motif chemokine receptor 5)
- BMP6 (bone morphogenetic protein 6)
- BRCA1 (BRCA1 DNA repair associated)
- CCK (cholecystokinin)
- CD247 (CD247 molecule)
- CD8A (CD8 subunit alpha)
- MS4A1 (membrane spanning 4-domains A1)
- CD86 (CD86 molecule)
- CCR7 (C-C motif chemokine receptor 7)
- CTSS (cathepsin S)
- EPAS1 (endothelial PAS domain protein 1)
- ERCC1 (ERCC excision repair 1, endonuclease non-catalytic subunit)
- ESR1 (estrogen receptor 1)
- FGF2 (fibroblast growth factor 2)
- GBP1 (guanylate binding protein 1)
- GEM (GTP binding protein overexpressed in skeletal muscle)
- GLB1 (galactosidase beta 1)
- CXCR3 (C-X-C motif chemokine receptor 3)
- GZMB (granzyme B)
- HLA-B (major histocompatibility complex, class I, B)
- HLA-DPB1 (major histocompatibility complex, class II, DP beta 1)
- IFNA1 (interferon alpha 1)
- IFNA13 (interferon alpha 13)
- IGF2 (insulin like growth factor 2)
- IL1RN (interleukin 1 receptor antagonist)
- IDO1 (indoleamine 2,3-dioxygenase 1)
- ITIH4 (inter-alpha-trypsin inhibitor heavy chain 4)
- KIR3DL1 (killer cell immunoglobulin like receptor, three Ig domains and long cytoplasmic tail 1)
- LTA (lymphotoxin alpha)
- MAPT (microtubule associated protein tau)
- MLH1 (mutL homolog 1)
- MRC1 (mannose receptor C-type 1)
- MUC5AC (mucin 5AC, oligomeric mucus/gel-forming)
- NEU1 (neuraminidase 1)
- PCNA (proliferating cell nuclear antigen)
- PDCD1 (programmed cell death 1)
- PDGFRA (platelet derived growth factor receptor alpha)
- POLE (DNA polymerase epsilon, catalytic subunit)
- POU5F1 (POU class 5 homeobox 1)
- RAG2 (recombination activating 2)
- RORA (RAR related orphan receptor A)
- CCL3 (C-C motif chemokine ligand 3)
- CCL17 (C-C motif chemokine ligand 17)
- CCL18 (C-C motif chemokine ligand 18)
- CXCL12 (C-X-C motif chemokine ligand 12)
- SFTPD (surfactant protein D)
- SSB (small RNA binding exonuclease protection factor La)
- SULT1E1 (sulfotransferase family 1E member 1)
- THBS1 (thrombospondin 1)
- TLR1 (toll like receptor 1)
- TNF (tumor necrosis factor)
- TPO (thyroid peroxidase)
- WAS (WASP actin nucleation promoting factor)
- AOC3 (amine oxidase copper containing 3)
- TNFSF9 (TNF superfamily member 9)
- CXCL13 (C-X-C motif chemokine ligand 13)
- FOXP3 (forkhead box P3)
- KRT20 (keratin 20)
- ATF7IP (activating transcription factor 7 interacting protein)
- SLAMF8 (SLAM family member 8)
- TMEM60 (transmembrane protein 60)
- HT (Hashimoto thyroiditis)
- TIGIT (T cell immunoreceptor with Ig and ITIM domains)
- POU5F1P3 (POU class 5 homeobox 1 pseudogene 3)
- POU5F1P4 (POU class 5 homeobox 1 pseudogene 4)
- OCLN (occludin)
